Phenotype: abnormal circulating calcium level
Species: Mus musculus
Database: Mouse Genome Informatics, Mammalian Phenotype annotations of single-gene genotypes
Description: any anomaly in the concentration of calcium in the blood
Identifier: MP:0001562
Synonyms: abnormal blood calcium level
Parent terms: is a abnormal circulating mineral level; is a abnormal calcium level
Child terms with annotated genes: increased circulating calcium level (155); decreased circulating calcium level (172)
Further genes annotated only to more specific terms: 324

Genes whose perturbation gives this phenotype (8):
- Pthlh (parathyroid hormone-like peptide): Pthlh<tm1Fbe>/Pthlh<tm1Fbe> PMID:8938591
- Ptger2 (prostaglandin E receptor 2 (subtype EP2)): Ptger2<tm1Brey>/Ptger2<tm1Brey> PMID:12013525
- Prlr (prolactin receptor): Prlr<tm1Cnp>/Prlr<tm1Cnp> PMID:9886812
- Fgf23 (fibroblast growth factor 23): Fgf23<tm1Sliu>/Fgf23<tm1Sliu> PMID:16449303
- Calca (calcitonin/calcitonin-related polypeptide, alpha): Calca<tm1Rfg>/Calca<tm1Rfg> PMID:12488435
- Calcr (calcitonin receptor): Calcr<em1(IMPC)Rbrc>/Calcr<em1(IMPC)Rbrc>
- Enpp1 (ectonucleotide pyrophosphatase/phosphodiesterase 1): Enpp1<asj-2J>/Enpp1<asj-2J> PMID:25479107
- Csf1 (colony stimulating factor 1 (macrophage)): Csf1<op>/Csf1<op> PMID:1262696
